Organism: Saccharomyces cerevisiae S288C
Source: Gene Ontology annotations
Aspect: biological process
Evidence codes: IDA direct assay; IMP mutant phenotype

Genes annotated directly (3):
- FUN30 (DNA-dependent ATPase FUN30): involved in, IMP PMID:32234239
- HUB1 (ubiquitin-like protein HUB1): involved in, IMP PMID:31666190
- CWC2 (active spliceosome conformation promoter CWC2): involved in, IDA PMID:22246180

Further genes annotated to more specific terms (2):
- MER1 (Mer1p)
- NAM8 (Nam8p)

GO term: positive regulation of RNA splicing
Any process that activates or increases the frequency, rate or extent of RNA splicing.
Identifier: GO:0033120
Parent terms: is a positive regulation of gene expression; is a regulation of RNA splicing
Regulates: positively regulates RNA splicing
Child terms with annotated genes: positive regulation of mRNA splicing, via spliceosome (2)
